Organism: Caenorhabditis elegans
Source: Gene Ontology annotations
Aspect: molecular function
Evidence codes: IBA biological aspect of ancestor

Genes annotated directly (2):
- rab-10 (Ras-related protein Rab-10): enables, IBA
- rab-3 (Ras-related protein Rab-3): enables, IBA

GO term: myosin V binding
Binding to a class V myosin; myosin V is a dimeric molecule involved in intracellular transport.
Identifier: GO:0031489
Parent terms: is a myosin binding
